microRNA set: NCOR1
Species: Homo sapiens
Database: miEAA, TransmiR Transcription factors precursor

microRNAs (117):
- hsa-mir-1180
- hsa-mir-1200
- hsa-mir-12136
- hsa-mir-122
- hsa-mir-1255b-2
- hsa-mir-126
- hsa-mir-1284
- hsa-mir-141
- hsa-mir-146a
- hsa-mir-151a
- hsa-mir-1538
- hsa-mir-181c
- hsa-mir-181d
- hsa-mir-1843
- hsa-mir-1976
- hsa-mir-200c
- hsa-mir-223
- hsa-mir-23a
- hsa-mir-24-2
- hsa-mir-27a
- hsa-mir-2861
- hsa-mir-30d
- hsa-mir-3122
- hsa-mir-3128
- hsa-mir-3142
- hsa-mir-3143
- hsa-mir-3150b
- hsa-mir-3151
- hsa-mir-3153
- hsa-mir-3175
- hsa-mir-3183
- hsa-mir-3186
- hsa-mir-3198-2
- hsa-mir-3199-2
- hsa-mir-33b
- hsa-mir-340
- hsa-mir-342
- hsa-mir-3610
- hsa-mir-3620
- hsa-mir-3652
- hsa-mir-3657
- hsa-mir-3661
- hsa-mir-3662
- hsa-mir-3678
- hsa-mir-3912
- hsa-mir-3945
- hsa-mir-3960
- hsa-mir-4420
- hsa-mir-4422
- hsa-mir-4425
- hsa-mir-4437
- hsa-mir-4457
- hsa-mir-4485
- hsa-mir-4489
- hsa-mir-4506
- hsa-mir-4507
- hsa-mir-4513
- hsa-mir-4537
- hsa-mir-4538
- hsa-mir-4539
- hsa-mir-4644
- hsa-mir-4677
- hsa-mir-4688
- hsa-mir-4706
- hsa-mir-4733
- hsa-mir-4736
- hsa-mir-4738
- hsa-mir-4751
- hsa-mir-4757
- hsa-mir-4795
- hsa-mir-4802
- hsa-mir-5001
- hsa-mir-5010
- hsa-mir-5093
- hsa-mir-5193
- hsa-mir-5194
- hsa-mir-548at
- hsa-mir-548o-2
- hsa-mir-550a-1
- hsa-mir-553
- hsa-mir-5571
- hsa-mir-5581
- hsa-mir-5584
- hsa-mir-5696
- hsa-mir-5698
- hsa-mir-606
- hsa-mir-6079
- hsa-mir-6125
- hsa-mir-619
- hsa-mir-623
- hsa-mir-625
- hsa-mir-6514
- hsa-mir-6719
- hsa-mir-6751
- hsa-mir-6769b
- hsa-mir-6773
- hsa-mir-6777
- hsa-mir-6787
- hsa-mir-6802
- hsa-mir-6803
- hsa-mir-6804
- hsa-mir-6813
- hsa-mir-6823
- hsa-mir-6825
- hsa-mir-6826
- hsa-mir-6831
- hsa-mir-6832
- hsa-mir-6847
- hsa-mir-6883
- hsa-mir-7114
- hsa-mir-7850
- hsa-mir-8072
- hsa-mir-941-1
- hsa-mir-941-2
- hsa-mir-941-3
- hsa-mir-941-4
- hsa-mir-941-5
